Organism: Rattus norvegicus
Source: Gene Ontology annotations
Aspect: biological process
Evidence codes: ISO sequence orthology

Genes annotated directly (3):
- Klrc1 (killer cell lectin like receptor C1): involved in, ISO
- Gpr18 (G protein-coupled receptor 18): acts upstream of or within, ISO
- Ccr9 (C-C motif chemokine receptor 9): acts upstream of or within, ISO

GO term: CD8-positive, gamma-delta intraepithelial T cell differentiation
The process in which a precursor cell type acquires the specialized features of a CD8-positive, gamma-delta intraepithelial T cell. Intraepithelial T cells are found among epithelial cells in mucosal areas and have distinct phenotypes and developmental pathways.
Identifier: GO:0002305
Synonyms: CD8-positive, gamma-delta intraepithelial T lymphocyte differentiation; CD8-positive, gamma-delta intraepithelial T-cell differentiation; CD8-positive, gamma-delta intraepithelial T-lymphocyte differentiation
Parent terms: is a gamma-delta intraepithelial T cell differentiation
